GO term: fructose-2,6-bisphosphate 2-phosphatase activity
Species: Candida albicans SC5314
Database: Gene Ontology annotations
Description: Catalysis of the reaction: D-fructose 2,6-bisphosphate + H2O = D-fructose-6-phosphate + phosphate.
Identifier: GO:0004331
Parent terms: is a sugar-phosphatase activity
Aspect: molecular function
Evidence codes: IBA biological aspect of ancestor

Genes annotated directly (2):
- CAALFM_CR08550WA (fructose-2,6-bisphosphatase): enables, IBA
- CAALFM_C102320CA (bifunctional fructose-2,6-bisphosphate 2-phosphatase/6-phosphofructo-2-kinase): enables, IBA
